Organism: Homo sapiens
Source: Harmonizome dataset Pathway Commons Protein-Protein Interactions
Set type: interacting protein
Association: protein-protein associations from low-throughput or high-throughput protein-protein interaction data
Measurement: association by data aggregation

Genes (22):
RAC2, RHOA, UBC, RHOB, NRF1, CDC42, RHOU, RAC3, RHOJ, RHOD, RHOQ, RHOG, RHOT1, YWHAE, RHOBTB1, RHOV, RHOH, RHOBTB2, RHOT2, MDM2, RHOC, RHOF

Gene list: HMHA1
histocompatibility (minor) HA-1.  (NCBI Entrez Gene Database, 23526)
Link: http://www.ncbi.nlm.nih.gov/gene/23526
